Gene list: peripheral neuropathy
Species: Homo sapiens
Database: Harmonizome dataset DISEASES Text-mining Gene-Disease Association Evidence Scores
Description: A neuropathy that is located_in nerves of the peripheral nervous system. (Human Disease Ontology, DOID_0060053)
Set type: disease
Association: gene-disease associations from automated text-mining of biomedical literature
Measurement: association by text-mining

Genes (568):
PMP22, MPZ, MAG, GJB1, SPTLC1, NTRK1, NGF, ELP1, SLC12A6, MTMR2, MFN2, AKR1B1, TTR, NDRG1, GAN, SCN9A, CD4, INS, SH3TC2, TAC1, WNK1, SPTLC2, GDAP1, NTF3, SACS,
TRPA1, POLG, TRPV1, EGR2, SBF2, APTX, FGD4, ELP3, ALB, CTDP1, TRPV4, SETX, PRX, NGFR, ATXN3, PLEKHG4, MTM1, CST7, CALCA, CD79A, CCT4, TYMP, SULT2B1, SCN8A, ATF3,
HYCC1, TTPA, RETREG1, ARSA, LITAF, SPAST, SCN3A, MYOT, GJC3, TWNK, TFG, TVP23C, NDRG3, HSPB1, NPS, SOX10, DST, ACKR1, SPTSSA, DCAF8, TXNL1, CDAN1, ATL3, ATL1, KIF1A,
GJB3, TRPM8, REEP1, NCS1, DBH, HBA2, NINJ1, DNM2, BDNF, HBA1, PLP1, NDRG4, SPG11, CCT5, EBF2, FMR1, NUMB, NRG1, NEFL, TKT, GJC2, GARS1, DACH1, PORCN, MGAT2,
LMNA, ERBB2, NTF4, MBP, DPYSL5, PNPLA6, SCN11A, CSF3, ATXN2, MYO1H, GSN, HADHA, FIG4, MFN1, GDNF, SCN10A, REL, PHYH, NEFM, KCNS1, B2M, ELAVL3, PDYN, TBC1D5, ZFYVE26,
BAG3, KIF5A, TMEM126A, ATPAF2, ACTL7B, HRAS, HINT1, AARS1, SOD2, LMNB1, MMD, IGHMBP2, AIF1, SLC12A9, VPS29, MARCHF7, MGAM, HSPB8, DDHD1, LPIN1, FXN, BSCL2, CARD16, SBF1, DYNC1I1,
AMPH, SULT1A2, ABCB1, TNF, SURF1, CNTF, ELAVL4, SPG7, DLL1, NPY, PLD5, IFT81, DRP2, YARS1, GAP43, LAMA2, SPTSSB, BCS1L, CTSA, IGF1, PRTN3, DYNC1H1, ACTL7A, PRPS1, RAB7A,
TRPV2, TVP23B, SNN, NEFH, SLC12A8, GPAA1, HSP90AA1, PMM2, CYP2B6, ACTG1, RMND1, RRM2B, IARS2, SPTLC3, SPTBN2, GDAP1L1, KIF1B, KLK3, PARP1, MPO, SLC36A2, DNMT1, TUBA1A, ELAVL2, VEGFA,
CRIPT, IFNA1, LDB3, EGFR, RTN2, AP4S1, LYST, ACADVL, SF3B2, RFX2, HACL1, SAP30BP, ABCA1, POU3F1, TUBB2A, VPS37A, DNAH8, DPY30, KEL, ACE, SP8, DHTKD1, CASP3, STAP2, SYNCRIP,
SNX2, IFT122, NDRG2, DIAPH1, XKR4, KIF20B, CYP2C8, B3GAT1, CBLIF, MGP, GCH1, XRN1, CINP, DPYSL2, AP4B1, NPTX2, CYP2U1, CAMP, IGHV3-9, MPV17, NCAM2, HSPB3, DPYSL4, CRYAB, HADHB,
GALK2, FA2H, BCHE, SP9, SLC36A3, MFF, XG, ERVW-1, CARTPT, ANK1, AP1S1, LIF, SLC12A5, HSPG2, MT-ATP8, TUBB1, CPA5, SQLE, AP5Z1, KLHL2, CBL, SARM1, NF2, GNB4, EPHA5,
PDHA1, FARS2, NIPA1, CCK, CEPT1, FOLH1, GOT1, PIK3C2A, VPS13A, ARTN, CCL2, IL6, ERBIN, ANO10, KHDRBS1, CLINT1, MAGI2, IGLV7-43, NMNAT3, IGLV1-50, GFAP, ACHE, CHPT1, ALPG, ALPP,
ALPL, GOT2, CPT1C, ADGRG6, CD68, D2HGDH, CAT, PVALB, MAEA, POMC, AP4M1, HMBS, CAMK2N1, UBE3B, LSM4, MED25, APCS, LEMD3, TDP1, MTRFR, HSD17B4, ODF1, KCNB2, RNASE2, AAAS,
PTH, COQ8A, DDHD2, CRP, CACNA2D1, ERCC1, OPA3, BTG4, CADM4, CTNNAL1, APOA2, BLVRB, TSFM, SEPTIN10, F2, AFP, HDAC4, GLA, NDUFS4, ETF1, SNX1, MBTPS2, PMM1, EIF2AK1, AGL,
MYH14, FLNC, GEN1, MME, GRM5, POLK, MYO5A, GALC, MAPK8, ATP5F1E, FSCN1, MC1R, GLO1, GSTP1, SLC12A7, SRI, DPYD, NFIL3, TFAM, EPHA6, CPT2, AS3MT, SLC6A14, TACR1, LCMT2,
CLDN15, SLC25A17, CCKBR, TPRG1L, PEX3, PDHB, SUGP1, NRAS, ERCC4, CNP, JUN, SEMA3A, SLC36A1, SLC12A2, SCN2B, GJA1, RET, TH, GAD2, SP6, ACRV1, SCN4A, CXCR4, ZNHIT2, SZRD1,
OPRM1, PEX16, GPR35, CSGALNACT1, LYZ, HLA-DRB1, PSMB1, KCNC3, CS, CALB1, CPOX, CAST, FOS, HSPA4, TYRO3, H1-0, ARHGEF10, HSPB6, PGR, SCIN, PSMC6, REXO2, EGOT, MLX, RHOBTB2,
PSAP, FBXL15, SOX8, TNIK, KRAS, TFEC, PASK, ENO2, HEXA, FGF14, ARVCF, WASHC5, SEPTIN9, AGER, TK2, RPIA, CX3CL1, ERCC5, TNFRSF1B, CCR5, DNAH14, DNAH12, ALDH18A1, MTHFR, GBE1,
ECI1, C12orf57, SLCO1B3, AVP, SLC3A2, WDR20, CHIT1, ACYP2, SLC4A7, ALAS1, PIDD1, KCNH6, UNC13A, LCAT, SUCLA2, TMEM70, SRPK1, RNF25, C19orf12, XK, SGCG, RER1, CP, APOA1, ATXN1,
ASPSCR1, UNK, SRSF3, TMEM245, MAOA, STMN2, NTRK2, REST, POU4F1, CXCL14, MCOLN1, HNRNPA2B1, DCTN1, ICAM3, H3-7, H3-3A, H3-3B, TIMM8A, CA4, PXDN, COIL, VAV2, VGF, OPTN, GAS1,
BCL2L2, MBD4, XPNPEP1, SIX3, LIMK2, GCAT, INSC, MMEL1, COQ2, PHKA2, PLEKHG5, THEM4, SLC25A19, TPR, DNAH9, SMN1, VRK1, UBTF, TRPC4, DDB1, HAND2, ACO2, SMN2, SUMF1, DNAH5,
ACO1, TOP2B, COX4I1, CKB, LGI1, SCP2, APOC2, DDC, NOG, DLD, MMUT, RUNX3, SSTR4, OPA1, PXN, SOX1, CRYAA, BCKDHB, SGSH, MYCL, AGO2, INSR, CYP2D7, PAX3, TACR2,
NTSR1, CYP2D6, SLC16A2, GBA1, REN, SOX9, ROM1, IL4R, LAMP2, INA, MYDGF, NPPA, TRPC3, TRPM7, SPTA1, VIP, PLIN2, LRSAM1
